# Antigen presenting cells in Thymus

Organism: Homo sapiens
Source: Enrichr library Descartes Cell Types and Tissue 2021
Set type: marker genes of a cell type
Resource: https://descartes.brotmanbaty.org/bbi/human-gene-expression-during-development/

Genes (209):
TRAF1 PLD4 FAM184B LGMN KYNU IDO1 EDARADD RASGEF1B ITGAX RYR1 TYROBP FGD2 CARD6 CIMIP2A CD74 KDM2B MMP25 GPR141 P2RY14 GPR132 MS4A1 DNASE1L3 F13A1 OXTR PTAFR
MAFB GPR157 IGKC ARNT2 NFKBIE ITGAD CD68 TSPAN33 WNT5B SEMA4A TFEC CLNK SLC16A5 STRIP2 DLEU7-AS1 CLEC7A NDRG4 HLA-DPB1 LY96 TSPAN13 SLC1A3 TFEB BCL2L14 NRG4 MARCHF1
TLR7 CD22 CPPED1 ABCC4 FUCA1 CPVL IL4I1 CD83 GNAO1 CHN2 SLC24A4 BATF3 CST7 THEMIS2 EPSTI1 ADAP2 FGR P2RY13 RSPO2 ICOSLG APOBR IDO2 CYRIA MS4A6A COL4A4
LRRK2 ABCC3 HLA-DQB2 CMKLR1 MYO7B FCER1G PLB1 IL6R MPO ACOXL IL1RN KCNK13 SRGN C1QA IGSF6 CXCL10 RNU7-45P KCNAB1 GFRA2 SLC26A8 KMO IL18R1 ACSM3 SAMSN1 NR5A1
CXCL9 ACSL1 TASL FGL2 CCR1 GBGT1 WDFY4 TMEM176B NABP1 LYZ HLA-DOB CCL19 GRIK4 PLEK C1QB LYRM9 ID2 CYBB MIR8072 IRF8 CTSH SLC7A7 LY86 NAAA CD163L1
CCR5 HLA-DPA1 SLC15A3 QPCT MYO1F CD14 HLA-DRA MCOLN2 SLC9A7 MNDA MPEG1 FBXO27 CD84 CCL22 CD86 MS4A7 S100B CCL17 MIR155HG RAB31 SLC8A1 FLT3 EBI3 LINC00996 HCK
SLC16A3 GRIN1 ALOX5 CSF2RA RASSF4 ADISSP SLAMF8 FSCN1 ARHGAP22 CLEC9A IGHM TLR2 MRPL53 SLC4A3 CHRNA6 CEBPG SPI1 CX3CR1 KCNH3 P2RY10 ZNF366 HLA-DMB CLIC2 PLAUR FCRL5
PLCB2 CTSS CD80 P2RY6 TNFRSF8 ENTHD1 IL18 NFAM1 TMCC3 NLRP12 SIGLEC10 ADAM8 HEBP1 BIRC3 CYTOR HLA-DRB1 ACP3 ANKRD55 FCGBP DAPP1 SLAMF7 RGS1 OTULINL HLA-DRB6 RGS18
ASPHD2 HLA-DRB5 MMP9 FCRL3 IL10RA PAX5 SPINT1 TLR10 UNC93B1
